Organism: Homo sapiens
Source: Enrichr library Reactome Pathways 2024
Set type: genes taking part in a curated pathway
Resource: https://reactome.org/download-data

Genes (9):
CASP1, IL1B, IL18, NFKB2, NFKB1, RELA, GSDMD, CTSG, IL1A

Gene list: Interleukin-1 Processing
